GO term: actin monomer binding
Species: Saccharomyces cerevisiae S288C
Database: Gene Ontology annotations
Description: Binding to monomeric actin, also known as G-actin.
Identifier: GO:0003785
Synonyms: G actin binding
Parent terms: is a actin binding
Aspect: molecular function
Evidence codes: IBA biological aspect of ancestor; IDA direct assay; IMP mutant phenotype; IPI physical interaction

Genes annotated directly (3):
- PFY1 (profilin): enables, IDA PMID:10953013; IMP PMID:10953013; IBA
- TWF1 (twinfilin TWF1): enables, IDA PMID:9700161; IBA
- YIH1 (Yih1p): enables, IDA PMID:15126500; IPI with ACT1 PMID:15126500; IPI with ACT1 PMID:21239490
